Limbal Stem Cell Deficiency
Homo sapiens, Harmonizome dataset DisGeNET Gene-Disease Associations

Link: https://www.disgenet.org/browser/0/1/0/C1561989
Set type: disease
Association: gene-disease associations curated from genetic association studies
Measurement: genetic association by data aggregation from genome-wide association and other genetic association studies

Genes (18):
UVRAG, TP63, NLRP3, KRT10, MUC5AC, NLRP1, RPE65, CKAP4, FGF10, FGFR2, KRT19, IGFBP7, PAX6, CRP, FGFR3, NOD1, MSC, KRT7
